Organism: Homo sapiens
Source: Human Protein Atlas

Genes (285):
ACKR1, ACVRL1, ADA, ADAMTS1, ADAMTS10, ADAMTS7, ADARB1, ADCY4, ADD2, ADGRF5, ADGRL4, ADM5, ADRA1D, ADRA2A, ADRA2C, ADSL, AFAP1L1, AKT2, ANGPTL2, ANKRD13B, ANO2, AQP1, ARAP3, ARHGAP17, ARHGAP31,
ARHGEF15, ARL2, ASB8, ATXN7L2, AVPR1A, BAG2, BCL6B, BMP1, BMX, BRMS1L, BTBD1, C1orf54, CACNA1H, CACNA2D1, CASKIN2, CAVIN1, CAVIN3, CCDC3, CCDC85A, CCL14, CCM2L, CD93, CD99L2, CDH5, CDIP1,
CEP112, CFL2, CHCHD3, CHN1, CHRD, CHRNB1, CHSY3, CLASP1, CLDN5, CLEC14A, CLEC1A, CNBP, CNRIP1, COL18A1, COX4I2, CPT1C, CSPG4, CYB5R3, CYSTM1, CYYR1, CZIB, DCHS1, DGKZ, DHH, DIPK2B,
DLC1, DLST, DNAJC18, DOC2B, DOCK6, DYSF, ECSCR, EGFL7, EGLN1, EHD2, ELFN1, ENG, ERG, ESAM, FAM110D, FAM131B, FHL2, FILIP1L, FLT1, FLT4, FRMD3, FRY, FSD1L, FXR1, GATA6,
GIMAP1, GIMAP4, GIMAP5, GIMAP7, GIMAP8, GIT1, GJA4, GJA5, GJC1, GLRX5, GNAL, GNG11, GPR4, GRK5, HABP4, HDAC4, HOXD3, HOXD4, HOXD8, HRH1, HSPA12B, HTATSF1, ICAM2, ID3, IDH3B,
IFI27, IFITM1, IL3RA, IMMT, IRAG1, ITGA1, ITGA5, ITGA7, ITGA9, ITGB1BP1, JAG2, JCAD, KANK3, KDR, KIF13A, KIF17, KIF26A, KL, KLC1, LAMA5, LHX6, LMO2, LRRC32, LRRC8C, MAP3K20,
MAP7D3, MAPK11, MAPK12, MBNL1, MCTP1, MCU, MGAT3, MGAT5B, MKRN2, MMRN2, MRPS6, MRPS9, MVB12B, MYCT1, MYL6B, NABP2, NDUFS2, NDUFV1, NEDD4, NES, NEURL1B, NFATC1, NOS3, NOTCH4, NOVA2,
NPR1, NR2C1, NR2F2, NR5A2, NRGN, NUAK1, OAZ2, ODAD4, PALS2, PARVB, PCDH12, PDE2A, PEAR1, PECAM1, PFKM, PKIG, PLAT, PLEKHA4, PLVAP, PPP3CB, PPP5C, PRDM16, PRKACA, PRMT1, PROCR,
PRRX2, PTP4A3, PTPRB, PYGO1, QKI, RAB12, RAD23A, RAMP3, RASA4B, RASGRF2, RASIP1, RASSF9, RBFOX2, RBPMS2, RELL1, RETREG1, RGS3, RHOBTB2, RILPL1, RNPS1, ROBO4, S1PR1, SAMD14, SCARF1, SCN1B,
SEC23A, SELP, SEMA6B, SEMA6C, SH2D3C, SH3RF3, SHANK3, SHE, SHROOM4, SLC27A3, SLC41A1, SMAD6, SMTN, SOCS2, SOX17, SOX18, ST3GAL2, ST6GALNAC6, STAC, STX2, STXBP1, SUCLA2, SYDE1, SYNPO, SYNPO2,
TACR1, TAL1, TAMALIN, TBX2, TCF7L1, TDRD10, TEAD1, TEAD4, TEK, THSD7A, TIE1, TIMM21, TLL1, TMC7, TMCC2, TMEM201, TMEM255B, TMEM273, TMEM38B, TNFRSF8, TRPC6, TSPAN7, UACA, UBFD1, USHBP1,
VAMP5, VWF, WSCD1, ZBTB47, ZCCHC24, ZEB1, ZNF366, ZNF385D, ZNF438, ZYG11B

Gene class: Minor Salivary Gland - Endothelial cells (cell type enriched in tissue)
